salivary gland disease
Mus musculus, Alliance of Genome Resources disease annotations

A mouth disease located in the salivary gland.

Identifier: DOID:10854
Synonyms: non-neoplastic salivary gland disease; salivary gland diseases
Parent terms: is a mouth disease
Child terms with annotated genes: aplasia of lacrimal and salivary glands (1); sialadenitis (1); submandibular gland disease (1); Salivary Gland Neoplasms (7); Xerostomia (62)
Evidence codes: IEA electronic annotation

Associated genes (3):
- Xrcc1 (X-ray repair complementing 1): marker via orthology, IEA based on XRCC1 (Hsa)
- Anxa7 (annexin A7): marker via orthology, IEA based on ANXA7 (Hsa)
- Chaf1b (chromatin assembly factor 1, subunit B): marker via orthology, IEA based on CHAF1B (Hsa)

Further genes annotated to more specific terms (72):
- Reg1 (regenerating islet-derived 1)
- Cast (calpastatin)
- Il1rn (interleukin 1 receptor antagonist)
- Mmp9 (matrix metallopeptidase 9)
- Muc5ac (mucin 5, subtypes A and C, tracheobronchial/gastric)
- Ptgs1 (prostaglandin-endoperoxide synthase 1)
- Stat4 (signal transducer and activator of transcription 4)
- Ccl21a (C-C motif chemokine ligand 21 (serine))
- Tnf (tumor necrosis factor)
- Il13 (interleukin 13)
- Mtus1 (mitochondrial tumor suppressor 1)
- Icam1 (intercellular adhesion molecule 1)
- H2-Eb2 (histocompatibility 2, class II antigen E beta2)
- Satb1 (special AT-rich sequence binding protein 1)
- H2-Eb1 (histocompatibility 2, class II antigen E beta)
- Cd40lg (CD40 ligand)
- Bdnf (brain derived neurotrophic factor)
- Ifng (interferon gamma)
- Gdnf (glial cell line derived neurotrophic factor)
- Il10 (interleukin 10)
- Muc19 (mucin 19)
- Il4 (interleukin 4)
- Tnfsf13b (tumor necrosis factor (ligand) superfamily, member 13b)
- Tgfb1 (transforming growth factor, beta 1)
- Cd4 (CD4 antigen)
- Plag1 (pleiomorphic adenoma gene 1)
- Cldn10 (claudin 10)
- Traf3ip2 (TRAF3 interacting protein 2)
- Il2ra (interleukin 2 receptor, alpha chain)
- Apoe (apolipoprotein E)
- Cyp1a1 (cytochrome P450, family 1, subfamily a, polypeptide 1)
- Thbs1 (thrombospondin 1)
- Il6 (interleukin 6)
- Mir155 (microRNA 155)
- Muc16 (mucin 16)
- Fgf10 (fibroblast growth factor 10)
- Il18 (interleukin 18)
- Vim (vimentin)
- Ccr5 (C-C motif chemokine receptor 5)
- Uchl1 (ubiquitin carboxy-terminal hydrolase L1)
- H2-Aa (histocompatibility 2, class II antigen A, alpha)
- Mmp3 (matrix metallopeptidase 3)
- Selp (selectin, platelet)
- H2-Ab1 (histocompatibility 2, class II antigen A, beta 1)
- Ca2 (carbonic anhydrase 2)
- Crp (C-reactive protein, pentraxin-related)
- Map3k14 (mitogen-activated protein kinase kinase kinase 14)
- Id3 (inhibitor of DNA binding 3)
- Il23r (interleukin 23 receptor)
- Pon1 (paraoxonase 1)
- Ptpn22 (protein tyrosine phosphatase, non-receptor type 22 (lymphoid))
- Nfkbia (nuclear factor of kappa light polypeptide gene enhancer in B cells inhibitor, alpha)
- Ccr7 (C-C motif chemokine receptor 7)
- E2f1 (E2F transcription factor 1)
- Lta (lymphotoxin A)
- Aire (autoimmune regulator)
- Reg2 (regenerating islet-derived 2)
- Il2 (interleukin 2)
- Nefl (neurofilament, light polypeptide)
- Fas (Fas cell surface death receptor)
- Ca1 (carbonic anhydrase 1)
- Fn1 (fibronectin 1)
- Gon4l (gon-4 like)
- Ctla4 (cytotoxic T-lymphocyte-associated protein 4)
- Txlna (taxilin alpha)
- Hmox1 (heme oxygenase 1)
- Bst2 (bone marrow stromal cell antigen 2)
- Kdr (kinase insert domain protein receptor)
- Hnrnph1 (heterogeneous nuclear ribonucleoprotein H1)
- Cyp19a1 (cytochrome P450, family 19, subfamily a, polypeptide 1)
- Rorc (RAR-related orphan receptor gamma)
- St14 (suppression of tumorigenicity 14 (colon carcinoma))
